# RHOXF1 (Rhox homeobox family member 1)

Organism: Homo sapiens
Source: ChEA3 tissue library, adipose
Content: genes co-expressed with the factor in samples of this tissue

Co-expressed genes (300):
RARRES2, CCDC107, COX7A1, ZNF541, SNCG, MARCHF2, VEGFB, BTBD6, QDPR, MMP28, CALB2, CYSTM1, COX4I2, RBP4, OCEL1, ACOT4, DDAH2, SELENOW, FAH, INPP5K, COPRS, PPP1R1A, GPX4, PLAC9, ICAM2,
COMMD7, USF2, TSPAN15, CRYAB, TNFSF12, ACBD4, MGST2, GLYAT, GPX1, MT-ND3, SOD1, HINT2, GSTK1, MOB2, DHRS12, MSRB2, PLAAT3, CPNE2, MT-CO2, HSPB2, EIF4EBP3, CRIP1, CHMP2A, TLE2, ATP5PF,
SLC2A8, DGAT1, FAM156B, SURF1, TMEM205, FLOT1, AIFM2, SDR39U1, IRX6, SLC25A28, TUSC2, MT-ATP6, FBXW4, SSU72, ABHD14B, KLF14, PYROXD2, PLPP1, NDN, GTF3A, ADIRF, NXNL1, MT-CO3, SVBP, SNAPIN,
LGALS3, NMB, UNC119, ECH1, METTL5, B3GALT4, S100B, POLR2J, MMP24OS, CISD3, RDH5, ATP6V0E2, FAM241B, SYNGR2, BLOC1S1, ALAD, CCDC12, PPA1, POLR3GL, RMDN3, MYEOV, HEPN1, CNPPD1, AGPAT2, TOMM6,
TMIE, RENBP, COX4I1, COX6C, ATP5MG, DMTN, PNMA8B, ACAT1, CLEC14A, GNG11, CLEC2L, CA4, PMVK, TMEM37, SYCE1L, ZBED11, RAMP2, CEBPA, AVPR2, GATA3, RGCC, ALDOC, DECR2, MRPL24, WDR83OS,
CYMP, ITPK1, RNF130, BCAP31, NME4, AVP, TLE5, WNT11, GJA4, IDNK, USE1, CHCHD10, CD151, P2RX6P, YBX2, RRAS, TUBG2, CRYBB1, MAF1, ELMOD3, GDPD5, CTA-242H14.1, CLDN5, ISCU, DYNLRB1,
EIF3K, SLC29A1, ESAM, ACAA1, TRMT112, SUCLG1, PCOLCE2, POLR2E, PLAAT1, SCRN2, CD40, SELENBP1, DHRS3, SMDT1, FATE1, TSTD1, TCF15, FAAH, CHADL, CZIB, LYL1, SAT2, CIB2, NDUFA8, NMNAT3,
PYGL, PALM, C16orf86, EDF1, ZFAND2B, TMEM218, NDUFB4, SEL1L2, MYOC, SNN, GNPTG, VAMP5, PIGZ, PNPLA4, LSM3, SOD3, HMCES, TIMM10, NDUFA1, TRIR, AC110615.1, RAMP3, ECRG4, ADRA2A, HRCT1,
EPHX1, SLC2A4RG, CRELD1, PET100, HOXC9, BCL7B, FN3KRP, CCS, BRF2, NDUFC1, LYRM9, MT-ND6, BOK, C1orf115, ECSCR, CES1, ALDH5A1, CLEC3B, ATP5PO, PGCKA1, MAOB, ATP5ME, GDF10, POU2AF3, CLDND2,
SIGIRR, UCK1, RP11-178C3.1, HSPA12B, BLVRA, HMGN3, ZFYVE21, GYPC, FAM228A, S100A1, DHRS1, SRP14, HOXA10, NDRG2, HDHD3, TMEM254, IFNGR2, DNAJB2, TMEM120A, COMMD6, POMC, NEDD8, SBDS, COX17, RGS11,
MAPK3, CTSF, CST3, M1AP, RP11-54D18.2, UBL5, TRARG1, NDUFS6, SSC4D, KIF25, AK2, RNF167, ACOX2, BRI3, RAB9A, NENF, HYI, DYNLL1, PPCS, MTIF3, MKKS, MSRA, NDUFB7, CDKN1C, MTHFS,
SAA1, GABARAPL2, RAB6B, RNASE1, MRPL20, EFNA1, CCM2L, HSPA12A, TMEM109, PRR5, TINAGL1, TMEM221, BLCAP, GPIHBP1, ZNF385A, HOOK2, TMEM14B, RILP, KANK3, GIMAP1-GIMAP5, STX8, NTAN1, C2CD4C, ANKRD65, HORMAD2
